Organism: Mus musculus
Source: Gene Ontology annotations
Aspect: biological process
Evidence codes: IDA direct assay; TAS traceable author statement

Genes annotated directly (2):
- Mesp1 (mesoderm posterior 1): involved in, IDA PMID:18593560
- Nanog (Nanog homeobox): involved in, TAS PMID:16501172

GO term: negative regulation of endodermal cell fate specification
Any process that restricts, stops or prevents a cell from specifying into an endoderm cell.
Identifier: GO:0042664
Synonyms: down regulation of endodermal cell fate specification; down-regulation of endodermal cell fate specification; downregulation of endodermal cell fate specification; negative regulation of endoderm cell fate specification; suppression of endoderm cell fate; suppression of endodermal cell fate
Parent terms: is a negative regulation of cell fate specification; is a regulation of endodermal cell fate specification; is a negative regulation of endodermal cell differentiation
Regulates: negatively regulates endodermal cell fate specification
